Organism: Homo sapiens
Source: miEAA, GO Annotations indirect mature

microRNAs (1):
- hsa-let-7i-5p

microRNA set: ureter epithelial cell differentiation (GO:0072192)
